Organism: Rattus norvegicus
Source: miRecords validated targets

Validated targets (1):
- Neurod1 (neuronal differentiation 1): PMID 18258830

microRNA: rno-miR-383
